microRNA: mmu-miR-6949-5p
Species: Mus musculus
Database: DIANA-TarBase v9

Targets supported by HITS-CLIP (3):
Nkap, Fosl2, Il1r1
